# meiotic spindle assembly checkpoint signaling

Organism: Candida parapsilosis CDC317
Source: Gene Ontology annotations
Aspect: biological process
Evidence codes: IEA electronic annotation

A signal transduction process that contributes to a meiotic spindle assembly checkpoint, that delays the metaphase/anaphase transition of a meiotic cell cycle until the spindle is correctly assembled and chromosomes are attached to the spindle.

Genes annotated directly (3):
- BUB1 (protein kinase): acts upstream of or within, IEA
- IPL1 (aurora kinase): acts upstream of or within, IEA
- MAD2 (spindle checkpoint protein): acts upstream of or within, IEA

Identifier: GO:0033316
Synonyms: meiotic spindle assembly checkpoint; signal transduction involved in meiotic spindle assembly checkpoint
Parent terms: is a meiotic spindle checkpoint signaling; is a spindle assembly checkpoint signaling
Child terms with annotated genes: meiosis I spindle assembly checkpoint signaling (2)
